Perrault Syndrome 3
Homo sapiens, Rat Genome Database disease ontology annotations

Identifier: DOID:9002757
Synonyms: AUTOSOMAL RECESSIVE HEARING IMPAIRMENT WITH NORMAL MENSTRUAL CYCLES; DEAFNESS, AUTOSOMAL RECESSIVE 81; DFNB81; PRLTS3
Parent terms: is a Perrault syndrome
Evidence codes: IAGP association of genotype and phenotype

Genes annotated directly (1):
- CLPP (caseinolytic mitochondrial matrix peptidase proteolytic subunit): IAGP from ClinVar; IAGP from OMIM; IAGP from ClinVar PMID:23541340; 4 more
